GO term: regulation of extracellular matrix disassembly
Species: Xenopus tropicalis
Database: Gene Ontology annotations
Description: Any process that modulates the rate, frequency or extent of extracellular matrix disassembly. Extracellular matrix disassembly is a process that results in the breakdown of the extracellular matrix.
Identifier: GO:0010715
Synonyms: regulation of extracellular matrix breakdown; regulation of extracellular matrix degradation
Parent terms: is a regulation of extracellular matrix organization
Regulates: regulates extracellular matrix disassembly
Aspect: biological process
Evidence codes: IEA electronic annotation

Genes annotated directly (2):
- ddr2 (discoidin domain receptor tyrosine kinase 2): acts upstream of or within, IEA
- ddr2l (discoidin domain receptor tyrosine kinase 2 like): acts upstream of or within, IEA
